SAA(WBbt:0005397)
Caenorhabditis elegans, WormEnrichr library Anatomic Associations WormBase 2018

Set type: genes associated with an anatomical structure

Genes (14):
- lim-4 (LIM/homeobox protein lim-4)
- pdf-1 (Pigment dispersing factor homolog pdf-1)
- grk-2 (G protein-coupled receptor kinase 2)
- unc-17 (Vesicular acetylcholine transporter unc-17)
- acr-15 (Acetylcholine receptor subunit alpha-type acr-15)
- flp-12 (FMRF-Like Peptide)
- rig-5 (Ig-like domain-containing protein)
- lad-2 (Ig-like domain-containing protein;Neuroglian)
- unc-42 (Homeobox protein unc-42)
- npr-1 (Neuropeptide receptor npr-1)
- rig-6 (Contactin rig-6)
- flp-7 (TPMQRSSMVRF-amide 2)
- sox-3 (Transcription factor sox-3)
- acc-1 (Acetylcholine-gated chloride channel subunit acc-1;Ligand-gated ion channel 50)
